GO0046718 viral entry into host cell
Mus musculus, miEAA, miRWalk GO mature

microRNAs (4):
mmu-miR-34b-5p mmu-miR-190a-5p mmu-miR-9-5p mmu-miR-340-5p
